Organism: Xenopus laevis
Source: Alliance of Genome Resources disease annotations
Evidence codes: IEA electronic annotation

Associated genes (1):
- exosc9.L (exosome component 9 L homeolog): implicated via orthology, IEA based on EXOSC9 (Hsa)

Disease: pontocerebellar hypoplasia type 1D
A pontocerebellar hypoplasia type 1 characterized by severe hypotonia and motor neuronopathy detectable at birth or in infancy that has material basis in homozygous or compound heterozygous mutation in the EXOSC9 gene on chromosome 4q27.
Identifier: DOID:0112323
Synonyms: EXOSC9-RELATED CONDITION; PCH1D
Parent terms: is a autosomal recessive disease; is a pontocerebellar hypoplasia type 1
